Pathway: BIOCARTA_ERK5_PATHWAY
Species: Homo sapiens
Database: MSigDB C2, Enrichment Map gene sets

Genes (12):
CREB1 GRB2 HRAS MAPK1 MAPK3 MAPK7 NTRK1 PIK3CA PIK3R1 PLCG1 RPS6KA1 SHC1
